clathrin coat of coated pit
Rattus norvegicus, Gene Ontology annotations

The coat found on coated pits and the coated vesicles derived from coated pits; comprises clathrin and the AP-2 adaptor complex.

Identifier: GO:0030132
Parent terms: is a clathrin coat; is a plasma membrane protein complex; part of clathrin-coated pit
Child terms with annotated genes: AP-2 adaptor complex (12)
Aspect: cellular component
Evidence codes: IBA biological aspect of ancestor; IDA direct assay; IEA electronic annotation; ISO sequence orthology; NAS non-traceable author statement

Genes annotated directly (8):
- Clta (clathrin, light chain A): part of, NAS PMID:3563513; IEA
- Cltb (clathrin, light chain B): part of, NAS PMID:3563513; IEA
- Cltc (clathrin heavy chain): part of, IEA
- Dab2 (DAB adaptor protein 2): part of, ISO
- Eps15 (epidermal growth factor receptor pathway substrate 15): part of, IBA; IEA; ISO
- Eps15l1 (epidermal growth factor receptor pathway substrate 15-like 1): part of, IBA; IEA; ISO
- Picalm (phosphatidylinositol binding clathrin assembly protein): part of, ISO
- Synj1 (synaptojanin 1): part of, IDA (part of retina) PMID:9428629

Further genes annotated to more specific terms (11):
- Ap2a1 (adaptor related protein complex 2 subunit alpha 1)
- Ap2a2 (adaptor related protein complex 2 subunit alpha 2)
- Ap2b1 (adaptor related protein complex 2 subunit beta 1)
- Ap2m1 (adaptor related protein complex 2 subunit mu 1)
- Ap2s1 (adaptor related protein complex 2 subunit sigma 1)
- Btbd8 (BTB domain containing 8)
- Sgip1 (SH3GL interacting endocytic adaptor 1)
- Slc18a3 (solute carrier family 18 member A3)
- Ston1 (stonin 1)
- Ston2 (stonin 2)
- Tbc1d5 (TBC1 domain family, member 5)
